GO term: GMP metabolic process
Species: Macaca mulatta
Database: Gene Ontology annotations
Description: The chemical reactions and pathways involving GMP, guanosine monophosphate.
Identifier: GO:0046037
Synonyms: GMP metabolism
Parent terms: is a purine ribonucleotide metabolic process; is a purine ribonucleoside monophosphate metabolic process
Child terms with annotated genes: GMP biosynthetic process (14); GMP catabolic process (6)
Aspect: biological process
Evidence codes: IBA biological aspect of ancestor; IEA electronic annotation

Genes annotated directly (1):
- NT5C2 (5'-nucleotidase, cytosolic II): involved in, IEA; IBA

Genes annotated directly: involved in, IEA (5):
CASK, GMPR2, GUK1, MPP1, NT5DC4

Further genes annotated to more specific terms (18):
ADA, ADK, ADSL, AMPD1, ATIC, GART, GDA, GMPS, HPRT1, IMPDH1, IMPDH2, LOC698764, NT5C, NT5M, PAICS, PFAS, PPAT, XDH
